# MP_ABNORMAL_SEMILUNAR_VALVE_DEVELOPMENT

Organism: Mus musculus
Source: MSigDB 2026.2.Mm, Mammalian Phenotype Ontology

anomaly in the progression of a semilunar valve over time, from its formation to the mature structure

Members (5):
- Adam19 (ADAM metallopeptidase domain 19)
- Hbegf (heparin-binding EGF-like growth factor)
- Nfatc1 (nuclear factor of activated T cells, cytoplasmic, calcineurin dependent 1)
- Plce1 (phospholipase C, epsilon 1)
- Sox4 (SRY (sex determining region Y)-box 4)

Exact source: MP:0031553
